# PMC5033061 F6

Organism: Homo sapiens
Source: Enrichr library PFOCR Pathways 2023
Set type: genes read from a pathway figure of a published paper
Resource: https://pfocr.wikipathways.org/

Genes (14):
ELF3, RFC2, AMOT, CCN2, TCP1, RFC4, ENG, DGCR8, RFC5, TLE1, RFC3, DROSHA, ACE, NCOR1

Study: PMC5033061
